# anterior/posterior axis specification, embryo

Organism: Macaca mulatta
Source: Gene Ontology annotations
Aspect: biological process
Evidence codes: IEA electronic annotation

The specification of the anterior/posterior axis of the embryo by the products of genes expressed maternally and genes expressed in the zygote.

Genes annotated directly: involved in, IEA (4):
FZD5, TASOR, TBX3, WNT5A

Further genes annotated to more specific terms (7):
- NEUROG1 (neurogenin 1)
- TDRD7 (tudor domain containing 7)
- TDRD1 (tudor domain containing 1)
- TDRD5 (tudor domain containing 5)
- TDRKH (tudor and KH domain containing)
- TIFAB (TIFA inhibitor)
- TDRD6 (tudor domain containing 6)

Identifier: GO:0008595
Parent terms: is a embryonic axis specification; is a anterior/posterior axis specification; part of tripartite regional subdivision
Child terms with annotated genes: zygotic determination of anterior/posterior axis, embryo (2); maternal determination of anterior/posterior axis, embryo (5)
